Organism: Homo sapiens
Source: miEAA, miRTarBase mature

microRNAs (42):
hsa-miR-1277-5p, hsa-miR-1306-5p, hsa-miR-1343-3p, hsa-miR-1470, hsa-miR-15a-5p, hsa-miR-15b-5p, hsa-miR-16-5p, hsa-miR-186-3p, hsa-miR-190a-3p, hsa-miR-195-5p, hsa-miR-1976, hsa-miR-24-3p, hsa-miR-301b-3p, hsa-miR-3145-3p, hsa-miR-3162-3p, hsa-miR-330-3p, hsa-miR-361-3p, hsa-miR-3908, hsa-miR-424-5p, hsa-miR-4284, hsa-miR-4287, hsa-miR-4469, hsa-miR-452-3p, hsa-miR-4667-3p, hsa-miR-4685-3p,
hsa-miR-4690-3p, hsa-miR-4699-3p, hsa-miR-497-5p, hsa-miR-5011-5p, hsa-miR-5088-3p, hsa-miR-5193, hsa-miR-5580-3p, hsa-miR-5685, hsa-miR-6083, hsa-miR-6742-3p, hsa-miR-6749-3p, hsa-miR-6778-3p, hsa-miR-6783-3p, hsa-miR-6838-5p, hsa-miR-6849-3p, hsa-miR-6852-5p, hsa-miR-939-3p

microRNA set: ZBTB16
